Bacillus cereus B4264: curated Gene Ontology annotations
Source: UniProt-GOA
Evidence codes: ISS sequence or structural similarity

glycerol metabolic process (biological process, GO:0006071)
- glpK (Glycerol kinase): involved in, ISS

glycerol kinase activity (molecular function, GO:0004370)
- glpK: enables, ISS
